Disease: Personality Traits
Species: Homo sapiens
Database: DisGeNET, all sources
UMLS: C0233849
Class: Finding

Score 0.1 to 0.3 (24):
FBLN1, FHIT, GRM7, ITK, MPI, RXRG, PIAS2, IGDCC3, SCAMP2, INTS7, PLCE1, SPTLC3, LINC01949, FAM219B, KATNAL2, KIAA1755, PAPLN, CLNK, RAVER1, SGPP2, LINC00620, SKOR2, MSC-AS1, LINC02384
